# PD081113

Organism: Homo sapiens
Source: Probes & Drugs

Targets (6):
- CYP2C19 (cytochrome P450 family 2 subfamily C member 19): biochemical pActivity 4.32
- CYP2C9 (cytochrome P450 family 2 subfamily C member 9): biochemical pActivity 4.92
- CYP2D6 (cytochrome P450 family 2 subfamily D member 6 (gene/pseudogene)): biochemical pActivity 4.31
- CYP3A4 (cytochrome P450 family 3 subfamily A member 4): biochemical pActivity 4.8
- MAP2K1 (mitogen-activated protein kinase kinase 1): biochemical pActivity 8.05
- RAF1 (Raf-1 proto-oncogene, serine/threonine kinase): biochemical pActivity 8.3
